Organism: Mus musculus
Source: Gene Ontology annotations
Aspect: molecular function
Evidence codes: IDA direct assay

Genes annotated directly (1):
- Unc5c: enables, IDA PMID:22685302; IDA PMID:28483977

GO term: netrin receptor activity involved in chemorepulsion
Combining with a netrin signal and transmitting the signal from one side of the membrane to the other to contribute to the directed movement of a motile cell away from a higher concentration of netrin.
Identifier: GO:0005043
Synonyms: netrin receptor activity involved in negative chemotaxis; repulsive netrin receptor activity
Parent terms: is a netrin receptor activity
